Organism: Mus musculus
Source: Mouse Genome Informatics, Mammalian Phenotype annotations of single-gene genotypes

Genes whose perturbation gives this phenotype (7):
- Bloc1s2 (biogenesis of lysosomal organelles complex-1, subunit 2): Bloc1s2<tm1Wli>/Bloc1s2<tm1Wli> PMID:27719760
- Ifng (interferon gamma): Ifng<tm1.1Hayg>/Ifng<tm1.1Hayg> PMID:25342713
- Dhfr (dihydrofolate reductase): Dhfr<orana>/Dhfr<orana> PMID:26830229; Dhfr<orana>/Dhfr<+> PMID:26830229
- Crbn (cereblon): Crbn<tm1.1Ble>/Crbn<tm1.1Ble> PMID:30064974
- Ercc1 (excision repair cross-complementing rodent repair deficiency, complementation group 1): Ercc1<tm1Jhjh>/Ercc1<tm1Jhjh> PMID:22701168; Ercc1<tm2Jhjh>/Ercc1<tm2Jhjh> PMID:22701168; Ercc1<tm1Jhjh>/Ercc1<tm2Jhjh> PMID:22701168
- Angptl7 (angiopoietin-like 7): Angptl7<em1Pli>/Angptl7<em1Pli> PMID:25652910
- Fanci (Fanconi anemia, complementation group I): Fanci<tm1.1Itl>/Fanci<tm1.1Itl> PMID:31219578

Phenotype: decreased granulocyte monocyte progenitor cell number
reduction in the number of a hematopoietic progenitor cell that is committed to the granulocyte and monocyte lineages; these cells are CD123-positive, and do not express Gata1 or Gata2 but do express C/EBPa, and Pu.1
Identifier: MP:0013697
Synonyms: decreased CFU-GM cell number; decreased colony forming unit granulocyte macrophage cell number; decreased GMP cell number; decreased granulocyte-macrophage progenitor cell number; decreased granulocyte/monocyte precursor cell number; decreased granulocyte/monocyte progenitor cell number
Parent terms: is a abnormal granulocyte monocyte progenitor cell number
